Gene set: TG(18:3(9Z,12Z,15Z)/18:1(9Z)/18:4(6Z,9Z,12Z,15Z))
Species: Homo sapiens
Database: Harmonizome dataset HMDB Metabolites of Enzymes
Link: http://www.hmdb.ca/metabolites/HMDB55219
Set type: metabolite
Association: protein-metabolite associations by manual literature curation
Measurement: association by literature curation

Genes (34):
MTTP, SLC27A1, PNPLA4, MOGAT3, CETP, PNLIPRP2, APOA5, LIPC, MGLL, APOA1, APOA4, APOE, CD36, CPT2, LIPG, LPL, MOGAT2, P4HB, CES1, CPT1B, PLB1, PNPLA3, DGAT1, PNLIP, PNLIPRP1,
LIPA, LIPF, APOC3, APOB, DGAT2, LIPE, CEL, CPT1A, MOGAT1
